Organism: Homo sapiens
Source: Harmonizome dataset CTD Gene-Disease Associations (part 2 of 3)
Set type: disease
Association: gene-disease associations by manual literature curation
Measurement: association by literature curation

Genes, continued:
RPL17, DTYMK, SAA2, PPP2R2A, SYT4, TTC23, DVL2, TRPM6, SLCO4C1, TTL, AIF1L, SLC25A45, SPINK5, SRR, BICD2, MRPL4, IL27RA, ANO3, HBP1, ACTC1, AHNAK, CXCL14, RUNX1, NPC2, PSMD1,
LOXL2, PVALB, GABRA2, BCL6B, CTNND2, TCF7, NCF4, PALM2AKAP2, NTHL1, SEPHS1, VASN, SEC63, GOLGA8A, KLHL27, DHRS7B, AP3S2, STAC3, SMAD4, AKR1C3, CYFIP2, RIF1, RNASEH2A, P2RX4, ACY1, CSF2RB,
ATP5F1E, FZD4, ARRB1, FLNC, TCF3, SLC22A9, ATP2A1, DPYSL3, UBE2B, HEPH, PSIP1, RHOQ, SLCO3A1, PCOLCE, PTPRO, PSMB2, CDCA5, AS3MT, SLC25A25, TDO2, SAA3P, ATP8B1, CYB5B, RTN4, MACROD1,
LHX2, PKIA, KIF3A, KNL1, SMAD7, ROR1, TRIM28, COL15A1, BACH2, SERPINA10, PIM3, SLC6A20, GNG4, HSF2, NAPA, TLK2, SNRNP25, PEX12, RGS20, FMO4, SERPINA1, FUS, PAFAH1B1, DNAJB6, KIF15,
RPS6KA1, SRSF2, NSDHL, SMC2, TIA1, KLK3, PPAT, SCPEP1, SET, NME4, KLF15, SERTAD1, IL17RB, SPARCL1, POLE2, HMGA1, OPA1, RGS5, FAM111A, PCM1, TUT4, IGFALS, GRK6, PTTG1IP, PELO,
MAN2B2, MAN2B1, MFN1, AMDHD2, EFEMP2, CLEC2D, OGFOD1, FARSB, TDRD7, CCN5, ENAH, ST8SIA3, E2F5, PEX7, SYT13, GPR39, SOX9, FGFR2, DAB2, AGTR2, CENPA, HNRNPA1, PAPPA, RHEB, PLAAT3,
PNOC, KCNE1, PPBP, MYO5A, CPEB1, MPC2, PBXIP1, SLC25A24, HAX1, NDUFB3, ECHDC2, RNF6, BIRC6, ABHD11, DOK4, ADRB3, BCLAF1, ABCB5, CRHR1, APOC1, KLHL41, PMEL, RBM3, PODXL, CDCA3,
IFIT3, AARS1, ARPP19, MIR34A, ACSM3, BAG2, COMTD1, CD81, PITX2, TNFRSF8, MPST, TGOLN2, NDUFS4, RTKN, SLC9A3, GPM6A, RPS27, PINK1, MAPK13, GJB2, TMT1A, UGT1A4, POLA2, CD4, UQCRC2,
MTHFD1, FCGR2A, MSX1, IL16, CIRBP, KCNN4, FOXP1, FANCL, ABCB9, OS9, HNRNPC, REST, MTFR1, GPR19, CUX2, FNIP1, SLC30A10, SLC25A23, HJV, MAGED1, COXFA4, SH3BGRL3, HEXIM1, EFNA5, LAMTOR2,
ADPGK, FXR2, NIFK, TAF5L, LRAT, PPIB, TGFB1I1, CCL19, NET1, MEF2A, ZEB2, ARPC1B, SERBP1, PTH1R, WNT4, CXCR2, MUC5AC, SLCO1B1, TAP2, AADAC, LIMCH1, CTBP2, ALDH1L2, SLIT3, CAP2,
TJP3, NDUFA3, SLC20A2, PPP1R1A, TENT5A, COLEC12, ADAMTS9, KLF13, GAS2, TRADD, BARD1, GNB1, NOLC1, PDZK1, IRAK1, IL7, AKR1A1, GSTT2, FCER1G, RIPK1, CSNK1D, SCN5A, CORO1A, TBL1XR1, ITGB5,
PAWR, FBXO5, HADHB, PRKN, ANLN, ADORA2B, ELOVL5, SCAF11, MRPL49, PCF11, NRXN3, PJA2, SBNO1, TNK2, PRODH2, LDHD, ANXA11, HCN4, ZIC1, TIMM13, HNF1B, JADE1, PRRC2C, GIMAP5, RNF183,
NCOA7, RGS10, ANK2, PRDM1, GTPBP2, NAB1, MLLT11, RALGDS, IRF8, STXBP1, TPP2, ACTA1, PROM1, FAM76B, TCEA1, SETMAR, IGSF11, LCP2, CREB3, ACAD8, RAD52, RAB43, CNOT7, PELI2, PI4KB,
BAG1, GRM5, PSRC1, UBE2I, CRISPLD2, ANK3, CHPT1, EIF1, SLC25A1, IL6ST, FGFR3, PROS1, LHCGR, PROSER3, DAG1, TRIM24, DDAH2, LYPLA1, ATP5MC3, ZWILCH, HIBADH, SEMA5A, GPR137B, PLEC, MYBL1,
TARS1, PTPRE, CUL3, POLR2A, MYADM, ATOSA, MYL6, H2BC12, BTC, YES1, ZCCHC7, HECA, DNAJC5, NDUFS2, RERG, DVL1, COPE, SIVA1, SEMA4D, PTCH1, MLH1, NDC80, DHRS3, SFPQ, AGXT,
ACTN1, HNMT, STAT5B, RFC5, PGM1, HRK, DNAJA2, IVD, ENPEP, DAP, PPP2R1A, MYH9, ATR, GATM, SYT7, PHF3, TMCC3, ZC3H8, MICA, ABCA7, REM2, NRDC, VPS41, PDE1B, BTBD2,
TDG, SORBS2, RANGAP1, HHIP, PGM3, PFN1, DBT, NCEH1, TIPIN, TAF1D, PIGR, THBS4, PDE4A, MAP3K14, GRB14, FZD2, PSTPIP2, TMEM184B, ANKRD12, DTX3, TAGLN2, ART3, ADIPOR1, ANP32B, RPL9,
POLH, PPP5C, DOCK4, PLEKHA5, COL13A1, SEM1, PTPN1, ADH1A, INHBB, RET, SLC23A2, RAD51C, COL12A1, AMACR, H2AC6, VDAC2, HPGDS, ABLIM1, HOPX, AGPAT3, HLF, DLK1, PRKDC, PNP, TACC3,
PIK3CA, BPNT2, UBL3, ZFYVE16, TXNDC16, NCK2, MLF2, TRAFD1, MARCHF2, FRMD8, WTAP, RUNDC3B, GAK, CLDN6, UTP20, MNAT1, GPSM1, ATG3, SLC17A7, PRTN3, IGSF1, PIK3R2, GRIK5, SURF4, ETV6,
TSC22D2, CRY2, DEDD, TSPAN4, SRPK1, DLST, CALM3, HMBS, LRP2, SIRPA, RHOC, CEP55, SFTPC, CNN1, BGN, MGST2, BMP6, ILF3, PLA2G12A, RASL11B, CMPK2, TFDP2, RIGI, SLC16A7, SLC25A3,
TNFRSF11A, PSPH, TTLL10, CEP20, RTCB, PWP1, TMEM68, SOWAHA, TMEM108, FAM117A, CHD3, HBS1L, ADCK5, CYP26C1, APOBEC3C, PCSK5, SERPINB5, ADORA3, AXIN2, ANG, GC, HSPA1L, ALDH1A3, OSGIN1, PNPLA2,
FOXN3, MTCH2, TMTC2, SRSF11, RGS17, PIP4K2A, ABCD2, CAPZB, CREB5, ALDH8A1, RBM5, RBPJ, PEMT, ARL5B, PCCB, KDM4B, PANK1, SH3KBP1, C1QBP, TFAP2C, KCNJ11, SMO, UBE2N, MTHFD1L, LY86,
SYNJ2, CLIP1, GAS5, ASTN2, FAM149A, NOTCH4, MTPN, DNPEP, SEH1L, PNMT, ATP6V0B, SH3GL2, QTMAN, SMURF1, UGT1A5, RCOR1, PTPRM, PIK3AP1, ELOA, TRIP10, FKBP8, HK1, RNASE4, TXNL1, IHH,
MYLIP, AHSG, MAFK, SSTR2, LAMA5, APC, CYP11B2, ADCY5, ANP32E, PRKD3, GULP1, APRT, LAMP1, OXCT1, UGP2, PNPLA3, JARID2, RBM24, SPRED1, DAB1, KCNMA1, SCLY, MMP16, WDR26, JDP2,
CRIM1, TNFSF13, GHRL, TIMM23, MBD2, RAB11A, GPM6B, HSPA6, AIF1, YWHAB, DYNLL1, GNAQ, PSMC2, CSRP2, BLTP3B, FCF1, STAB1, GLB1L, LYPD6, GCC2, SERPINA11, BTAF1, MAPKAP1, SF3B5, ABI2,
CDYL, CEBPZ, NANS, RAB8A, MYBPH, IGF2BP2, RHOJ, SH3GL3, RIPOR2, RYR3, L3MBTL3, TMEM47, NR1D2, UBD, SPC25, PLOD3, PFN2, RGCC, HCK, RECK, FBXO30, SULT1C2, IMPDH2, SEMA3C, PPP2R2B,
RPN2, KIFC1, CCL22, PDE4DIP, VIPAS39, ZZZ3, SSX2IP, VAV2, PTPN21, UBE3A, AQP2, KCNK2, REV3L, ABHD3, EIF4EBP2, CRYAA, ELK3, EPS8L2, GCAT, ADD1, USP7, HAO1, ITGB4, YWHAG, MTUS1,
NFATC1, TNFRSF21, NCAPH, ADK, LRP8, PRIM2, HSD17B11, IREB2, FZD1, ITIH4, CCPG1, BMF, STK17B, CLDN2, PLCB4, DLC1, VPS13B, MPHOSPH6, MCCC1, PLCL1, FGFR1OP2, PDZRN3, CSRNP2, RHEBL1, PREPL,
PIK3C2G, SLC66A2, SAXO6, PHKG2, EIF5B, LILRB4, CCDC88A, INHBC, GGCX, KBTBD11, ABTB3, MIB1, RANBP2, PHLDB3, PES1, HEYL, COL14A1, PSMD11, INPP1, CTCF, EFCAB7, CSF2RA, ATP5MF, NPAS2, COL5A3,
POLR1B, RHO, HMGN1, KCNB1, EHD1, SCG5, PTER, LTBP4, SH3BP5, HBG2, MRTFA, PDXK, FEN1, F7, GSTM4, HNRNPU, CXCR1, MAP2K5, GYS2, BMP1, CRK, CA12, ETFA, DICER1, COL8A1,
NF1, PON3, DTL, BAZ1A, PCSK9, GABBR1, SPAG5, PIK3CD, RSRC2, CDC42EP3, PAQR9, PKIB, ITPKA, ANK1, ITIH2, BCAT2, TFR2, G2E3, CDC45, CARD10, PTPRN, IFRD2, MYO5B, CAVIN1, CBLL1,
INSM1, PCBP4, HCLS1, APBB1, OAZ1, ITM2C, PURB, LONP1, RNF34, SPHK2, GDE1, PRICKLE2, RNF213, CUL5, SMC6, PANK3, EFNB3, HNRNPK, MXI1, GNA13, AGRN, CAMK2N1, CYGB, SOX11, RAB14,
KDELR3, PTPRK, ST3GAL5, TNNC1, STAT4, DOHH, DDX51, CTU2, BRAF, POLB, GATA2, GTF2H3, HELQ, NSD3, MRPS16, AMMECR1L, LRRC47, TBPL1, ANKRD13C, CDC42SE2, IGDCC4, ATG4B, CHML, BICC1, RTCA,
RBM34, RBBP5, PPP4C, HDGFL3, ST3GAL3, PYROXD2, AMY1A, CNNM2, CCDC134, CPN1, PITPNC1, SLC25A33, ATIC, MGAT2, CENPN, PRPS1, AMD1, SLBP, HGD, CXXC5, RIT1, ACOT4, NARS1, AASS, COX8A,
LAMA4, LY96, HSD17B12, IFI27, WT1, SOX18, SRSF5, SLC25A5, GABRB1, PSMA4, STC1, SLC6A9, CSK, SBSPON, MAP1A, MXRA8, SNCB, LARGE1, STAMBPL1, ARHGAP24, WWC1, NKTR, TOR1A, NDUFA1, FNBP4,
PEX3, CERT1, NAA38, PHLDB2, DDX18, EMILIN2, BET1L, AGER, NPY1R, TM4SF1, ELAVL1, IFNGR2, PSMB4, RARG, ABCD3, SAA1, PRKAR2A, ADCY6, NUCKS1, CRABP1, NMT2, EIF3C, BTF3, XPO1, ABCA5,
SARS1, KCNJ6, CXCL16, C1QC, CYP51A1, TYR, SLC38A2, F5, TSPYL4, IL3RA, CERS4, CUEDC2, CNPY2, RREB1, RASGEF1B, SLFN5, AP3S1, LARP4B, AGFG2, RAB25, IFNAR1, PIGC, EPM2AIP1, PEX1, CCNT1,
NOC3L, HSD17B1, KCNA1, ABLIM3, PSMD13, DDHD1, GNG2, RUFY3, TTF2, UCHL5, TLN1, MPP7, SP4, LPGAT1, EIF1AX, ERC2, FBLIM1, SLC35B1, GTPBP4, RYBP, TINAGL1, DYRK1A, ARAP2, QPRT, PPP2R5A,
SLC25A19, ARF3, CYB561, TUBB2A, GPHN, SNU13, PDHA1, TG, CSAD, FLCN, FLNB, FBN2, RPLP0, KCNJ2, HEY1, TMEM185B, MTO1, EN2, PIGH, MDP1, SOCS7, CASKIN1, COASY, SLK, MYCBP2,
AUH, DRD5, S100A13, POLD4, BRD2, ABHD5, CSNK2B, TRAF3, DYRK2, CTPS1, DDR2, KRT23, TM4SF4, CAMP, AACS, COX7B, PAK3, BBX, ST3GAL6, CFH, HSD17B7, SLC8A1, NFIX, H19, IL1RAP,
INCENP, MRE11, SMARCA4, ALG2, FCHSD2, TNKS2, SPATA7, CLIC5, HSPB3, EIF4E2, FZD6, CPLX1, TMF1, EHD2, METRNL, ARL5A, APOBEC1, ELOVL7, MYL9, CXCL3, TNNT2, PAH, VSNL1, KNTC1, HNRNPR,
EGR4, CUX1, NEK6, COCH, KIF1A, FXYD3, MYL1, FNDC3B, ATP1A3, ITGB3BP, YARS1, CLTC, IRF3, MAG, PAK2, ACP3, MEX3B, C2, ARAF, NGEF, RASA2, KIFC2, UBE2R2, ISLR, MAT2B,
AGPAT5, ELMOD3, RASSF7, MDFIC, CLCC1, EPC2, SCCPDH, ELF2, IL15RA, PRSS16, DYM, NOP16, PCMTD2, WFDC2, HYOU1, BSG, ATP1B3, RYR1, PGRMC1, PDE4D, CLUL1, CACFD1, CTSC, DLGAP5, COL11A1,
AKR1C2, ANKRD13C-DT, ACSF3, TTLL11, ZFP62, TAFA5, YLPM1, EXOG, ZBTB18, MYL10, CNIH3, CPEB2, APOC2, CD53, CALB2, DHX9, WDHD1, B4GALT1, RHBG, F13A1, SLC51B, REEP6, MYL2, HMGCL, IMPA1,
ADAMTS5, PSMA6, MAP1LC3A, ZYX, ARHGAP18, SLC41A2, LAMA2, PROX1, LCP1, CNN3, KMT2A, GLA, FAH, GDI1, MMAB, SLC25A36, KLK6, PRMT2, TRERF1, LIMK2, LIMK1, ATOX1, GALT, SNTG2, SLC39A7,
ASPG, AGTPBP1, TNFSF14, SEPTIN4, PPP2R5C, RRAGD, MLPH, IDS, KCND3, FMOD, STX1A, IL24, PAX6, EEF2KMT, OGFR, IGSF8, CLEC4F, PCMT1, RND2, FZD3, WDFY1, PHYHD1, STARD5, LDLRAD4, NDUFB7,
UGGT2, SPEN, RAB2A, GABRA3, ADH1C, PEX16, SYBU, PRR13, GABARAPL2, RBM47, TMEM116, CSGALNACT1, IKBIP, DST, MED1, IVL, SLC39A4, ENPP1, SLC4A2, RAD54L, ACADSB, GNA12, ACBD3, CCNH, ANXA7,
PYGB, ARRDC2, MARCKSL1, ALDH4A1, RPS10, ESCO2, SUCLG2, DDAH1, KLC1, SLCO1A2, ACVR1, FARS2, BORA, ATP2A3, LGALS9, WSB2, EIF4G3, SGK3, PNISR, DSG2, SUV39H2, PANX1, FNTA, SUB1, MARS1,
PHLDB1, TBC1D8, OXTR, EIF2AK2, ALDOB, NFYB, PDGFC, GLB1, UBE2D3, PFKFB4, PTGFR, NUDT7, DDT, CDH3, ENPP3, GAS7, L1CAM, ELOVL3, RRS1, CCR2, NEUROG1, B4GALT7, UTP25, INPP5F, MED4,
TOPORS, B3GALT1, CDX4, C1QL3, MIR375, NPVF, STMN4, PTPN18, MOK, LIN7C, ZFPM2, APBA3, CCDC6, FBXL5, POLI, DR1, COX11, NDUFA9, PLXNB1, LILRB3, OTULINL, STK24, PCSK1N, SKIC8, MLX,
CAPN7, AVPR1B, PTHLH, ALPI, RACK1, H3-3B, JUP, ADCYAP1, PHEX, KIF20B, ESPL1, EOMES, N4BP2L2, RAB27A, CBX4, DARS1, STK10, BRD8, TYK2, AP1S2, REV1, EPN2, ARL6IP1, SDHD, PDE10A,
CLN8, SESN3, NMU, GABPA, RAB23, RPS14, RIPK4, LSM8, DIPK1C, ZNF671, HCP5, ADARB1, SYN1, DDX5, SLC19A2, CCT6A, ARHGEF7, TYROBP, VAV3, PLCE1, XRCC3, FHIT, ADRA1D, BLVRB, EZH2,
SLC17A6, PLCD1, PIDD1, SCN9A, ITM2B, NUP210, PCP4, ARHGAP22, PAFAH1B3, UQCRB, GRIK2, ETF1, CKAP2L, PAIP1, SRPRB, SLC39A1, SP7, PLXNB2, PGAP2, BNIP2, SUCLA2, CLIP4, RLIM, ASXL2, NAPEPLD,
CD27, USP36, KLHL5, PITPNB, SMYD2, ARHGAP45, AMFR, CDC73, RPL39, MED14, SERTAD4, ATP5PB, MAPK6, CREG1, GAB1, OLFM1, IDO1, TST, IDH3A, USP2, FAM111B, KDM2A, ZCCHC10, EDA2R, ALG9,
TSN, MLKL, AMDHD1, ATP5MC2, U2SURP, EHBP1L1, MSC, NCAN, THUMPD1, PRRT1, NGRN, FASTKD5, SPATA2L, SIGMAR1, PTH, PLA2G6, CDC34, FBP2, PRF1, RARRES1, PERP, CARTPT, FNBP1, P2RY1, RPS7,
CCKBR, ASF1B, TLR3, GCNT3, USP9X, FLRT2, RAD54B, ABCB6, POLR3K, ARHGAP26, TBK1, PPFIBP1, FGF12, SDHC, JAM2, UPF3B, IRX3, ITIH1, SMURF2, MAGED2, EVL, SFXN4, NDST1, UQCRFS1, NDUFS5,
THPO, TFEC, ZMYND8, CDC42EP5, KCNA4, SLC35F2, TMEM33, GALNS, LIN7B, RASGRP2, PHF6, DYNC1LI2, LAD1, TAF7, DDX10, MANBA, DYRK3, FEM1B, ITPA, LHX6, ARID5A, CHD1, RPL30, NANOS1, BNIP1,
MAPRE3, DMTF1, HLA-DRA, ARID4A, NDUFC2, ORC4, PPP2R2D, COMMD3, SEC61A1, PSMB6, LGMN, GNE, RASGRP1, HDAC5, ALDH18A1, PMEPA1, LGALS8, RPL10, GDF10, CAPRIN1, GLI2, HIVEP1, CCNI2, GLYATL1, SLX1A,
ZFAND6, SARAF, CEP120, TBC1D9B, DCAF4, NR2E1, SMG5, ZFAND5, DYNLT2, GCGR, CCL11, CBX7, MRPS18B, DNAJC10, KCNK5, GRK2, ME3, JMJD1C, NDUFB2, SLC28A2, KCNJ5, ZDHHC2, FILIP1L, DEPDC1B, CISD1,
TBX21, PSME3, DAD1, ABHD14B, KIF5B, CHST6, ZNF148, THNSL1, TMEM134, SNAPC3, TFB2M, MORC4, ARHGEF9, NUDT21, CRYBG2, FXYD7, ATOH8, RAB26, ECEL1, AGMAT, CSTF2T, FDX2, SHPRH, PRIM1, CLK1,
DSP, STEAP4, NRXN1, MPG, ADH5, MDM4, ABCC8, PRKCG, ITPR3, BHLHE41, DENND2B, PHF1, CLEC4D, NPTN, RBCK1, IRAG2, ARIH2, RORB, GOLT1B, HSPB2, TAF1, BAG5, MT1M, PUS3, PDE8A,
DGKZ, EPHB3, HSPBAP1, POLR1H, GRP, MFAP3L, COPG1, SAMM50, IARS1, QKI, GRHL1, SAC3D1, RPL14, PTS, ABCB10, ACYP1, CCNL2, MTF2, SP110, AK5, SULF2, KRT5, DHRS4, TUBA1C, IBSP,
SLC31A2, BAIAP2L1, CAMK2G, PMM1, MPZL1, IER5L, DDX6, PLA2G1B, LPP, SYNGR1, MPZ, MSI2, PARP14, SFTPD, FUCA1, FGD4, DEFB1, RHOBTB3, RAB32, RAB3B, APOBEC3B, WWOX, FSHR, AQP7, FZD7,
GK, TPP1, SCARB2, ALOX12, SLCO4A1, THBS2, PRSS23, F10, KIF11, ITGAE, NACC2, BEX1, CSNK1G1, RAPGEF3, P2RX5, ITM2A, AP3M1, CLK3, HLA-E, CSTF2, SLC25A22, AMPD2, CPSF6, ECHDC3, ALPK2,
ASB13, PCBD1, RCL1, NETO2, DNAJC7, PAK6, LYSMD2, TRMT1, TRIP12, KIFAP3, ANKRA2, BCL11B, C3AR1, DENND2C, MIR15B, WAPL, MFSD11, METTL27, PRPF6, GNPAT, PEX11B, LOXL4, SNX13, MAST4, HMGN5,
NUDT16L1, ETNK2, SLC39A9, LARS1, GPR137C, UTP15, ACVR1B, WSCD1, TRIP11, DLK2, ADAM19, SCN1A, CTSE, PPIC, PSMD8, GALK1, ARHGEF2, TCF12, MAP2K7, TUBG1, MYO1E, RASSF4, CHD2, TRA2A, H2BC4,
WNK1, LBR, ACVR1C, HES5, CPNE8, OSBPL1A, KLF11, TOR3A, CBFB, RAI14, TFF2, HSD17B6, LPO, LASP1, MBNL2, SRD5A1, FTMT, CTSG, PLSCR3, TTYH1, DHX38, AURKAIP1, TNKS, EXO5, CRTC3,
SNORD22, TMEM231, TOP3B, LINGO2, ERO1A, CXADR, DKC1, ALDH1L1, SGMS1, TRPV4, TREX1, MBL2, SLC22A12, LIPG, MECP2, NFIA, FANCC, MRPL12, PDE2A, MYOD1, NOP58, CTNND1, CYP2J2, PIAS1, CD34,
TSHZ1, RPL32, SIRT3, ST14, ATP6AP2, SRPK2, ART4, WNT10A, NACA, TCEAL9, AP2B1, KLF3, METRN, GABRE, DDX39B, RCC2, SYTL2, CELSR1, NCKAP1, PGM2, EVI5, DNAJC1, NAGK, GYPA, SNAP29,
SLC30A5, RALGAPA1, USF2, SEPTIN2, PARP9, ATP6V0E2, MBD4, AP2M1, NPHP4, UGT2A3, MTMR4, C1QTNF4, POLD3, UGT2B4, SMPX, HIP1R, POLG2, CGA, CHST8, HAND2, C8G, CHRNA5, MIR150, PTGR1, ISL1,
SORCS2, MIR214, MCTS1, RHOT2, SLC13A3, BFAR, COIL, KRT7, APOF, NEK9, GNG3, TAF5, KANK2, CCDC28B, HECW2, AGPAT1, GPR176, TET1, CAMSAP2, CDK10, COQ2, KHSRP, NOL6, SS18, DEGS2,
TSG101, CCSER2, DIPK1A, U2AF2, KCNG1, PEPD, FAM171A1, RANBP9, BMPR2, RPS27L, ARMC8, AVL9, CCDC198, TLDC2, EAF2, RAB27B, SNCG, AVPI1, ARHGAP29, CPD, SLC27A5, CASK, CD3D, ZAP70, HMGN3,
SIRT2, PAX8, PASK, GOLGA4, AKAP1, RHOBTB1, ARF6, BZW1, SERPINA7, CRADD, MIR22HG, PXMP4, PITPNA, KPNA1, ITPK1, DCAF11, RDH10, ESD, LXN, GRPEL1, TOR1B, CLEC11A, ERMP1, BACE2, RALGPS2,
NKX2-5, TMEM98, PDE9A, SAA4, TNPO1, GOLM1, EPAS1, CRYBA4, RMDN1, TBC1D12, ACBD7, LPAR2, ATPAF2, SLC9A9, MIR23A, F2RL1, ECE1, MAFG, MLXIPL, CARHSP1, CBX3, HPD, UBQLN1, TRPM7, TMEM158,
UTRN, LGALS2, S100A1, VAMP8, SRSF7, COX6B1, PSME4, SRPX, RPL10A, PFKL, H3-4, VKORC1, GBE1, RPL13, PTN, PHAX, SAP30, WNT3, PPP1R13L, CHPF, CYTH1, MRPS2, CRHBP, MRPL15, RFLNB,
HOOK1, VPS29, GLOD4, VNN3P, CCDC51, KCNC1, TMEM53, ACTR1A, FUT1, MGAT3, FAM171B, NLRP12, RAC3, RRP15, DLL4, LCOR, HECTD2, NCBP1, TUBB4A, MICALL2, CLTRN, LCMT2, SART3, BRMS1, SOCS1,
ADSS2, GAS2L3, HLA-A, ACTN2, NUDC, SERINC1, DAPK2, ADNP, GP1BB, GNG7, SMYD3, TCF21, PARG, SCN3B, REEP3, TK2, RTP4, HIPK3, RUVBL2, IGF2BP3, PNKD, UBE2K, CORO1C, SLC15A4, AFAP1,
EPC1, PKMYT1, SEC23A, SUV39H1, HEATR1, MADD, ZCCHC2, TAOK1, SCARA5, PRKAG2, NKX2-1, SLC25A15, DEPTOR, SCAMP5, TMEM43, GTF2B, ITGA1, OIP5, SMAD6, PSEN2, PLXNA2, LBH, CABLES1, ADHFE1, GSPT1,
ESM1, TLR1, HJURP, DPP7, FLNA, NCAPG2, EGLN1, C9, PTGER3, ADRA1A, ADRA2C, AEN, ROCK2, SSR1, TSLP, EDN3, IL4R, MID1IP1, DDX21, DUSP14, SON, UMPS, AJUBA, ATP6V1D, BCAR1,
ACOT7, NSF, TUBB2B, SPC24, LAMA3, HAGH, SAMD4A, CITED4, CDH22, SLC38A3, CAPZA1, DIAPH3, CASP8AP2, NDC1, IPO4, MT1L, NIPSNAP1, NXF1, SDC3, CENPH, LGALS4, DNASE1, RHPN2, PLSCR4, RGL1,
HSD3B7, HOMER2, CCRL2, KHDRBS1, MPRIP, CUL1, PTP4A3, WIPF1, SOCS5, TRIOBP, KYAT3, RPAIN, B4GALNT1, SEC14L4, WDR47, SCFD2, SOWAHC, NSUN2, ZNF217, PUM1, CHRDL1, RDH16, SETD6, SECISBP2, FNDC3A,
TP53TG1, EIF1AY, DDX27, KLHL28, TCIM, TUBB1, SAP30L, RCHY1, PPIL1, SIK2, QARS, GRHL3, SNRPE, CAPN10, MRPL2, LTV1, AIMP2, MAML1, COPS8, TNFRSF10C, KCNK15, ICAM4, SETD2, NUDT12, STX4,
SLC5A12, LILRB1, MFF, PDE6A, GAREM1, TTI1, CPLANE2, SLC60A2, PDILT, GYG2, ITGB6, CIDEC, HSD17B10, ITIH3, PSMB7, EHMT2, SERPINI1, PLAA, CAVIN2, ECM1, MAPK12, CSE1L, KDM3A, NTRK3, MSX2,
ORC1, TSPAN8, RPS8, SCHIP1, RNF128, ERCC3, FXN, QDPR, HCRT, TCEA3, PDCD2, TRIM22, MT1B, KIF14, EEF1B2, CTPS2, SLC44A4, SGO2, CIT, SLC16A2, FA2H, COL4A3, ICA1, MT-ND1, TMEM106B,
PDE5A, SLC7A2, MITF, P2RY2, CDADC1, WDR19, MIR155, RNF125, SNAPC1, POLR3B, TBC1D15, SYNM, PREX1, PLSCR2, TM9SF2, ACVR2A, REEP1, SLC66A1, KCTD5, GET1, BRAP, DBNDD2, DHTKD1, ITGB1BP1, MRPL20,
NAPG, TMEM123, HYCC2, MYEF2, CLPTM1, THRAP3, LIPH, NEK1, SRPX2, FRAS1, U2AF1, VASH1, METTL1, RAB38, CYP4F3, LDB2, SNHG32, C8B, NOG, HACL1, TOMM20, MANF, DAXX, KLKB1, NISCH,
RPS6KA2, TJP2, SDCBP, ALS2, CDH5, NCOR2, AQP11, SEC14L1, SEL1L, SLC29A3, H4C8, POLE3, PPP2R1B, HSPB7, TNRC6A, MMP15, EPS15, MYO1D, TUSC3, STK4, NEAT1, DNAJC2, SNRPB, FOXD1, MLLT3,
SERTAD2, DAO, GRHPR, SASH1, MOCOS, RPL21, FAIM, SPRY1, PHF20L1, TMEM168, CSNK1G3, HHAT, XYLT1, ABCD1, CCDC136, PTK6, MSI1, H2BC6, SEMA5B, DENND5B, PKNOX1, SETDB2, TRMT5, TATDN1, VMP1,
NBL1, XRCC6, NSD2, USP14, SLC6A13, RPL3, RORC, ATP5IF1, HTR4, GNRH1, NCAPD2, ALDH9A1, ARID1A, MYO1B, TNS1, C5, ADAM15, EED, TP53I11, KRT6A, ZFTRAF1, B9D1, PMM2, MRM3, DNAJC21,
CGGBP1, TMX4, RAD1, RBKS, LHX1, TTPAL, ATP8B2, SPP2, VRK2, SEC13, MYOM1, CRMP1, SUZ12, ARHGEF1, SLC22A17, NARF, SLC25A16, NDUFA10, S1PR5, TRMT6, PRR16, ANKRD28, STYX, UBE2E2, TRPC1,
SUGT1, NMI, ZFHX3, UBTF, OSM, MALT1, SMAD5, SRRM2, GABPB1, AHSA1, GRM2, ST8SIA4, DUSP16, EHBP1, SACK1D, SRI, RBBP7, OAS2, SEMA3B, PARVA, ARNT2, SKAP2, LAMP3, TNS3, FBLN2,
SLC16A10, ABCC9, RBBP8, RANBP1, CDCA2, SPTBN1, HERC5, MUCL1, SLC22A13, TCF20, GTSF1, ABCC11, ITGB3, XPC, CD63, GPATCH2, SYT9, SCRIB, KLHDC8A, ADNP2, TM9SF1, SMAGP, RPE, ACSM2A, ILKAP,
OSGIN2, RAB17, SYDE1, LMAN2, PCBP3, SLC41A3, RASA1, TM7SF2, IFIH1, NR2F6, ENG, FIGNL1, DNM1L, RPS3, LPCAT3, G3BP1, ADCY9, DOCK8, MSRA, SPRED2, CHCHD10, KLF7, KPNA4, KPNA3, GALNT10,
TLN2, RNF4, TMEM140, VAMP1, CD163, RBM12, TRIO, BCKDHB, ASIC1, CLOCK, PAPOLA, DUSP3, CLDN11, VPS13D, EPB41L3, CHIC2, COPS4, VARS2, SHOC2, OTUB2, ERO1B, DCAF7, SLC6A11, MBOAT1, MORC3,
ASH1L, PSPC1, IMPDH1, MMP17, NRG4, PXK, CENPQ, NDUFB5, MTHFD2L, GMPPA, CHDH, IGHM, NT5C2, MARCHF7, RNPS1, MIR146A, PRMT3, ZNF207, NECAB1, YTHDC1, CLNS1A, COL10A1, TLE2, PRRG4, FPGS

Gene set: Drug-Related Side Effects and Adverse Reactions
Link: http://ctdbase.org/detail.go?type=disease&acc=MESH:D064420
